Carcinogenesis (part 1 of 2)
Homo sapiens, Enrichr library DisGeNET

Set type: genes associated with a disease
Resource: https://www.disgenet.org

Genes (4062):
DELEC1, SEPTIN7, SEPTIN9, AAAS, AATBC, ABCA1, ABCB1, ABCB11, ABCB6, ABCC1, ABCC11, ABCC2, ABCC3, ABCD1, ABCG2, ABI1, ABI3BP, ABL1, ABL2, ABO, ACAD8, ACAT1, ACE, ACKR3, ACLY,
ACO2, ACP2, ACP3, ACR, ACSL4, ACSL5, ACTB, ACTN4, ACVR1B, ACVR2A, ACVRL1, AD12, ADA, ADAM10, ADAM17, ADAM23, ADAM8, ADAM9, ADAMTS18, ADAMTS8, ADAR, ADCY3, ADCYAP1, ADGRE5, ADGRG1,
ADH1B, ADH1C, ADH5, ADIPOQ, ADIPOR1, ADM, ADRA1A, ADRA2B, ADRB2, ADSS1, AFAP1-AS1, AFAP1L2, AFDN, AFF3, AFP, AGER, AGFG1, AGFG2, AGK, AGO2, AGR2, AGR3, AGT, AGTR1, AGTR2,
AHCYL1, AHI1, AHR, AHSA1, AHSG, AICDA, AIM2, AIMP2, AIP, AIRE, AKAP11, AKAP12, AKAP13, AKAP4, AKIRIN2, AKNA, AKR1A1, AKR1B1, AKR1B10, AKR1C1, AKR1C3, AKR1E2, AKT1, AKT1S1, AKT2,
AKT3, AKTIP, ALB, ALCAM, ALDH1A1, ALDH1B1, ALDH2, ALDH7A1, ALK, ALL1, ALOX12, ALOX15, ALOX15B, ALOX5, ALPI, ALX4, AMACR, AMBN, AMBRA1, AMER1, AMH, AMHR2, AMOT, AMPD1, ANAPC10,
ANAPC7, ANGPT1, ANGPT2, ANGPTL2, ANGPTL4, ANIB1, ANKRD36B, ANKS1B, ANLN, ANO1, ANO7L1, ANO9, ANOS1, ANP32A, ANP32B, ANP32CP, ANPEP, ANXA1, ANXA10, ANXA2, ANXA3, ANXA4, ANXA5, ANXA6, ANXA7,
AOC1, AOC4P, APAF1, APC, APC2, APCDD1, APEH, APEX1, APH1A, APOBEC1, APOBEC2, APOBEC3B, APOBEC3G, APOE, APP, APPL1, APRT, AQP1, AQP3, AQP5, AQP9, AR, ARC, AREG, ARG2,
ARHGAP18, ARHGAP21, ARHGAP24, ARHGAP8, ARHGEF11, ARHGEF2, ARHGEF5, ARHGEF7, ARID1A, ARID3B, ARID4B, ARL11, ARL2BP, ARL4C, ARMC5, ARMC8, ARMCX1, ARNT, ARR3, ARRB1, ARSA, ARSF, ASAH1, ASAP1, ASAP2,
ASAP3, ASB4, ASCC1, ASCC3, ASCL1, ASF1A, ASH1L, ASNS, ASPA, ASPN, ASS1, ASZ1, ATAD2, ATAD5, ATF1, ATF2, ATF3, ATF4, ATF6, ATG3, ATG5, ATG7, ATM, ATN1, ATOH1,
ATP2A2, ATP2A3, ATP2B2, ATP2C2, ATP5F1B, ATP5F1C, ATP6AP2, ATP7B, ATR, ATRAID, ATXN1, AURKA, AURKB, AURKC, AVEN, AVP, AXIN1, AXIN2, AXL, AZGP1, AZU1, B2M, B3GALT1, B3GNT5, B4GALT3,
BABAM2, BAG1, BAG2, BAG3, BAIAP2, BAIAP3, BAMBI, BANP, BAP1, BARD1, BAX, BBC3, BCAM, BCAP31, BCAR1, BCAT1, BCAT2, BCCIP, BCHE, BCL10, BCL11B, BCL2, BCL2A1, BCL2L1, BCL2L10,
BCL2L11, BCL2L14, BCL3, BCL6, BCL6B, BCL9L, BCLAF1, BCR, BDNF, BECN1, BEX1, BEX2, BFAR, BGLT3, BGN, BHD, BHLHE40, BHMT, BID, BIRC2, BIRC3, BIRC5, BIRC7, BLM, BMAL1,
BMI1, BMP2, BMP3, BMP4, BMP6, BMP7, BMPR2, BNC1, BNC2, BOP1, BPHL, BPIFA1, BPTF, BRAF, BRCA1, BRCA2, BRCA3, BRD2, BRD3, BRD4, BRD7, BRF1, BRF2, BRI3BP, BRINP1,
BRIP1, BRMS1, BRMS1L, BRS3, BSG, BSND, BST2, BTAF1, BTF3P11, BTG1, BTG2, BTG3, BTRC, BUB1, BUB1B, BUB3, BYSL, C10orf90, C18orf54, C1D, C1GALT1, C1QBP, C3AR1, C3CER1, C4BPA,
C5AR1, CA11, CA8, CA9, CABLES1, CACNA2D2, CACNA2D3, CACUL1, CACYBP, CADM1, CADM2, CAGE1, CALB2, CALCA, CALCR, CALD1, CALM1, CALM2, CALM3, CALR, CAMK2N1, CAMKK2, CAMP, CAMTA1, CAND1,
CAPG, CAPNS1, CARD10, CARD11, CARD16, CARD6, CARD8, CARD9, CARF, CARM1, CASC2, CASK, CASP1, CASP10, CASP14, CASP2, CASP3, CASP5, CASP7, CASP8, CASP8AP2, CASP9, CASR, CASZ1, CAT,
CATSPERZ, CAV1, CAV2, CAVIN3, CBFA2T2, CBFA2T3, CBL, CBLL2, CBR1, CBS, CBX5, CBX7, CBX8, CCAR1, CCAR2, CCAT1, CCDC170, CCDC54, CCDC6, CCDC80, CCDC88A, CCHCR1, CCK, CCKAR, CCKBR,
CCL15, CCL18, CCL19, CCL2, CCL20, CCL21, CCL28, CCL4, CCL4L1, CCL4L2, CCL5, CCN1, CCN2, CCN3, CCN4, CCN5, CCN6, CCNA1, CCNA2, CCNB1, CCNB2, CCNC, CCND1, CCND2, CCND3,
CCNDBP1, CCNE1, CCNE2, CCNG1, CCNH, CCNY, CCR4, CCR6, CCR7, CCT6A, CD14, CD151, CD164, CD177, CD24, CD248, CD27, CD274, CD276, CD28, CD2BP2, CD34, CD36, CD38, CD40,
CD40LG, CD44, CD46, CD47, CD59, CD70, CD74, CD79B, CD80, CD82, CD8B, CD9, CD99, CDA, CDC20, CDC25A, CDC25B, CDC25C, CDC27, CDC42, CDC5L, CDC6, CDC7, CDC73, CDCA3,
CDCA7, CDCP1, CDH1, CDH11, CDH13, CDH17, CDH19, CDH4, CDH8, CDHR5, CDIPT, CDK1, CDK11B, CDK12, CDK15, CDK16, CDK19, CDK2, CDK2AP1, CDK4, CDK5, CDK5RAP3, CDK6, CDK8, CDK9,
CDKN1A, CDKN1B, CDKN1C, CDKN2A, CDKN2B, CDKN2B-AS1, CDKN2C, CDKN3, CDO1, CDSN, CDT1, CDX1, CDX2, CEACAM1, CEACAM3, CEACAM5, CEACAM6, CEACAM7, CEBPA, CEBPB, CEBPD, CEBPZ, CELF1, CELP, CEMIP,
CEND1, CENPA, CENPE, CENPH, CENPW, CENPX, CEP55, CETN1, CFAP45, CFB, CFH, CFLAR, CHAC1, CHAF1A, CHD1, CHD1L, CHD3, CHD4, CHD5, CHEK1, CHEK2, CHFR, CHI3L1, CHKA, CHKB,
CHORDC1, CHP1, CHRM3, CHRNA4, CHUK, CIAO2A, CIAPIN1, CIB1, CIB2, CIBAR1, CIC, CILK1, CIMIP1, CIP2A, CIRBP, CISD2, CISH, CITED1, CITED2, CITED4, CIZ1, CKAP4, CKB, CKMT1A, CKMT1B,
CKS1B, CKS1BP7, CKS2, CLDN1, CLDN11, CLDN18, CLDN2, CLDN3, CLDN4, CLDN7, CLEC11A, CLEC4D, CLEC7A, CLIC4, CLIP2, CLOCK, CLPTM1L, CLSPN, CLTC, CLU, CMA1, CNMD, CNNM3, CNOT8, CNTN2,
CNTNAP1, COL11A1, COL11A2, COL17A1, COL18A1, COL1A2, COL25A1, COL2A1, COL5A2, COL6A1, COL7A1, COL8A1, COMMD1, COMMD3-BMI1, COMP, COMT, COP1, COPD, COPS5, COPS6, COPS8, CORO1A, CORT, COX17, COX5A,
COX7A2L, COX8A, COXFA4L3, CPAT1, CPB2, CPE, CPEB1, CPN1, CPN2, CPNE3, CPOX, CPSF4, CRABP1, CRABP2, CRCP, CREB1, CREB5, CREBBP, CREBRF, CREM, CRH, CRHBP, CRHR1, CRIP2, CRIPTO,
CRIPTO3, CRIPTOP6, CRISP2, CRK, CRKL, CRLF2, CRMP1, CRNDE, CRNN, CROCC, CRP, CRTC1, CRX, CRY2, CRYAB, CRYZ, CSAD, CSE1L, CSF1, CSF1R, CSF2, CSGALNACT1, CSH1, CSH2, CSMD1,
CSN3, CSNK1A1, CSNK2A1, CSNK2A2, CST1, CST12P, CST3, CST6, CSTF2, CT45A1, CTAG1A, CTAG1B, CTBP1, CTBP2, CTCF, CTCFL, CTDSPL, CTHRC1, CTLA4, CTNNA1, CTNNA3, CTNNB1, CTNNBL1, CTNND1, CTNND2,
CTPS1, CTR9, CTSB, CTSC, CTSD, CTSE, CTSK, CTSL, CTSS, CTSZ, CTTN, CUEDC2, CUL2, CUL3, CUL4A, CUL4B, CUL5, CUL9, CUX1, CUZD1, CX3CR1, CXADR, CXADRP1, CXCL1, CXCL10,
CXCL11, CXCL12, CXCL14, CXCL16, CXCL5, CXCL8, CXCR2, CXCR3, CXCR4, CXCR6, CXXC4, CYC1, CYGB, CYLD, CYP11B1, CYP17A1, CYP19A1, CYP1A1, CYP1A2, CYP1B1, CYP24A1, CYP26A1, CYP27B1, CYP2A13, CYP2A6,
CYP2B6, CYP2C8, CYP2D6, CYP2E1, CYP2S1, CYP3A4, CYP3A43, CYP3A5, CYP3A7, CYP4F3, CYP7A1, CYSLTR1, CYTOR, DAAM2, DAB1, DAB2, DACH1, DACT1, DAG1, DAP, DAPK1, DAPK3, DAXX, DBF4, DBI,
DCAF1, DCBLD2, DCC, DCD, DCLK1, DCLRE1C, DCN, DCTN2, DCTN4, DCTN6, DCUN1D5, DDB2, DDHD2, DDIT3, DDIT4, DDR1, DDR2, DDT, DDX1, DDX10, DDX17, DDX21, DDX28, DDX31, DDX3X,
DDX4, DDX46, DDX5, DDX53, DDX60, DECR1, DEFB1, DEFB4A, DEFB4B, DEK, DENND2D, DEPDC1, DEPTOR, DEUP1, DHH, DHRS1, DHX16, DHX29, DIABLO, DICER1, DISC1, DIXDC1, DKC1, DKK1, DKK2,
DKK3, DLC1, DLD, DLEC1, DLG5, DLGAP5, DLK1, DLL1, DLL4, DMBT1, DMP1, DMRT1, DMRT3, DNAH8, DNAJA3, DNAJA4, DNAJB1, DNAJB4, DNAJC10, DNAJC2, DNAJC27, DNASE1, DND1, DNER, DNLZ,
DNM1L, DNM2, DNMT1, DNMT3A, DNMT3B, DNMT3L, DOC2A, DOC2B, DOCK1, DOCK4, DOK1, DOK2, DOT1L, DPH1, DPP4, DPPA2, DPT, DPYSL2, DSC2, DSC3, DSG2, DSG3, DSP, DSPP, DUS2,
DUSP1, DUSP10, DUSP16, DUSP2, DUSP3, DUSP4, DUSP5, DUSP6, DUX4, DVL1, DVL1P1, DYNLL1, DYRK1A, DYRK1B, E2F1, E2F2, E2F3, E2F4, E2F5, E2F8, E4F1, EAF2, EBAG9, EBF1, EBI3,
EBNA1BP2, EBP, ECM1, ECRG4, EDA, EDA2R, EDIL3, EDN1, EDNRA, EDNRB, EED, EEF1A1, EEF1A2, EEF2K, EFEMP1, EFNA1, EFNA2, EFNA3, EFNA5, EFNB1, EFNB2, EGF, EGFR, EGLN1, EGLN2,
EGR1, EHF, EHMT2, EI24, EIF2AK2, EIF2AK3, EIF2S1, EIF2S2, EIF2S3, EIF3A, EIF3C, EIF3E, EIF3F, EIF3I, EIF3M, EIF4A1, EIF4A2, EIF4E, EIF4EBP1, EIF4G1, EIF4H, EIF5A, EIF5A2, ELAC2, ELANE,
ELAVL1, ELAVL2, ELF3, ELF4, ELF5, ELFN1-AS1, ELK1, ELOB, EMB, EML4, EMP3, EMSY, EMX2, ENC1, ENDOD1, ENG, ENO1, ENPEP, ENPP2, ENPP7, ENTPD5, ENTR1, ENTREP3, EP300, EP400,
EPAS1, EPB41L3, EPCAM, EPHA1, EPHA2, EPHA3, EPHA5, EPHA7, EPHA8, EPHB1, EPHB2, EPHB4, EPHB6, EPHX1, EPM2A, EPO, EPOR, EPS8, ERAP1, ERBB2, ERBB3, ERBB4, ERCC1, ERCC2, ERCC3,
ERCC4, ERCC6, EREG, ERF, ERG, ERLIN2, ERN1, ERP29, ERRFI1, ERVK-11, ERVK-12, ERVK-18, ERVK-19, ERVK-20, ERVK-22, ERVW-1, ESCO1, ESCO2, ESM1, ESPL1, ESR1, ESR2, ESRP2, ESRRA, ESRRB,
ETS1, ETS2, ETV1, ETV3, ETV4, ETV5, ETV6, ETV7, EWSAT1, EWSR1, EXO1, EXOC2, EXOC8, EXT1, EYA1, EYA2, EYA4, EZH2, EZR, F2R, F2RL1, F2RL2, F2RL3, F3, F9,
FABP4, FABP5, FABP6, FABP7, FADD, FAF1, FAH, FAM107B, FAM43B, FAM50B, FANCA, FANCD2, FANCF, FAP, FAS, FASLG, FASN, FAT1, FAT3, FAT4, FBL, FBLN1, FBLN5, FBN1, FBN2,
FBP1, FBP2, FBXL2, FBXO10, FBXO11, FBXO31, FBXO32, FBXO4, FBXO5, FBXW5, FBXW7, FBXW8, FCGRT, FEN1, FER1L4, FERMT1, FERMT2, FES, FEZF1, FFAR2, FGD1, FGD4, FGD5, FGF1, FGF10,
FGF13, FGF17, FGF18, FGF19, FGF2, FGF20, FGF3, FGF4, FGF7, FGF8, FGF9, FGFBP1, FGFR1, FGFR2, FGFR3, FGFR4, FGFRL1, FGR, FH, FHIT, FHL1, FHL2, FILIP1L, FKBP10, FKBP4,
FLCN, FLI1, FLII, FLNA, FLOT1, FLOT2, FLT1, FLT3, FLT4, FLVCR2, FMR1, FMR1-IT1, FN1, FNDC3A, FNDC3B, FOLH1, FOLH1B, FOLR1, FOS, FOSB, FOSL1, FOSL2, FOXA1, FOXA2, FOXC2,
FOXD3, FOXE1, FOXF1, FOXH1, FOXJ1, FOXL1, FOXM1, FOXN3, FOXO1, FOXO3, FOXP1, FOXP3, FOXP4, FOXQ1, FOXR2, FRA10F, FRA16D, FRA6C, FRA7G, FRAT1, FRAT2, FRY, FRZB, FSCN1, FSD1,
FSD1L, FSHR, FSIP1, FST, FSTL1, FTO, FUS, FUT1, FUT2, FUT4, FUT8, FXN, FXYD3, FXYD5, FYN, FYRD1, FZD4, FZD7, G6PD, GAB1, GAB2, GABBR1, GABPA, GACAT2, GADD45A,
GADD45B, GADD45G, GAL, GAL3ST1, GALNS, GALNT12, GALNT3, GALNT6, GALNT7, GALR1, GALT, GAPDH, GAS1RR, GAS5, GAS6, GAS7, GAST, GATA1, GATA3, GATA4, GATA5, GATA6, GATAD2B, GATD3, GATD3B,
GBA1, GCLC, GCLM, GCM2, GDE1, GDF1, GDF10, GDF15, GDF2, GDNF, GEN1, GER, GET1, GFAP, GFRA2, GFUS, GGCT, GGH, GGT1, GGT2P, GGT7, GGTLC1, GGTLC3, GGTLC4P, GGTLC5P,
GH1, GHET1, GHRH, GHRHR, GINS1, GIPC1, GJA1, GJB1, GJB2, GJB5, GKN1, GKN2, GLB1, GLCE, GLDC, GLI1, GLI2, GLI3, GLIPR1, GLIPR2, GLO1, GLRX3, GLS, GLS2, GMPR2,
GNA11, GNA12, GNAI2, GNAO1, GNAQ, GNAS, GNE, GNL3, GNMT, GOLGA2, GOLM1, GOLPH3, GORASP1, GOT2, GP9, GPA33, GPATCH2, GPBAR1, GPC3, GPER1, GPI, GPNMB, GPR101, GPR151, GPR166P,
GPR34, GPR39, GPR42, GPRC5A, GPRC5C, GPRC5D, GPRC6A, GPSM2, GPX1, GPX2, GPX3, GPX7, GRAP2, GRB2, GRB7, GREM1, GRHL2, GRHL3, GRK4, GRM1, GRN, GRP, GRPR, GSDMB, GSDME,
GSE1, GSK3A, GSK3B, GSM1, GSN, GSPT1, GSTA1, GSTK1, GSTM1, GSTM2, GSTM3, GSTM4, GSTO1, GSTO2, GSTP1, GSTT1, GTF2B, GTF2H1, GTF2H2, GTF2H3, GTF2H4, GTF2H5, GTF3A, GTPBP4, GUCY2C,
GYPA, H1-0, H19, H2AC10P, H2AZ1, H3-3A, H3-4, H3P16, H4C1, H4C11, H4C12, H4C13, H4C14, H4C15, H4C16, H4C2, H4C3, H4C4, H4C5, H4C6, H4C8, H4C9, HACD4, HACE1, HAGH,
HAMP, HAND1, HAS1, HAS2, HAS3, HAT1, HBA2, HBG1, HBP1, HCA1, HCAR3, HDAC1, HDAC2, HDAC3, HDAC4, HDAC5, HDAC6, HDAC8, HDAC9, HDGF, HEATR6, HELZ, HEPN1, HERPUD1, HES1,
HEXIM1, HEY, HEY1, HFE, HFM1, HGF, HGFAC, HHAT, HHEX, HIC1, HIF1A, HIF1A-AS2, HIF1AN, HINT1, HIP1, HIPK2, HK1, HK2, HLA-A, HLA-C, HLA-DRB1, HLA-G, HLTF, HMGA1, HMGA1P6,
HMGA1P7, HMGA2, HMGB1, HMGB2, HMGB3, HMGB4, HMGN4, HMGN5, HMOX1, HNF1A, HNF1A-AS1, HNF1B, HNF4A, HNRNPA1, HNRNPA1P10, HNRNPA2B1, HNRNPD, HNRNPK, HNRNPL, HOPX, HOTAIR, HOTTIP, HOXA-AS2, HOXA1, HOXA10,
HOXA11-AS, HOXA13, HOXA5, HOXA9, HOXA@, HOXB13, HOXB7, HOXB9, HOXC11, HOXC6, HOXC8, HOXD13, HP1BP3, HPGD, HPGDS, HPN, HPP1, HPR, HPRT1, HPSE, HPX, HRAS, HRC, HS3ST2, HSD11B2,
HSD17B6, HSF1, HSP90AA1, HSP90AB1, HSP90B1, HSPA1A, HSPA1B, HSPA2, HSPA4, HSPA5, HSPA9, HSPB1, HSPB2, HSPB3, HSPB7, HSPD1, HSPG2, HT, HTATIP2, HTC2, HTN1, HTRA1, HTRA2, HUNK, HUWE1,
HYAL2, HYCC1, IAPP, ICAM1, ICAM5, ICMT, ID1, ID2, ID4, IDE, IDH1, IDH2, IDO1, IDUA, IER3, IER5, IFI16, IFI27, IFI6, IFITM3, IFN1@, IFNA1, IFNA13, IFNA17, IFNA2,
IFNG, IFNK, IFNL3, IFT88, IGF1, IGF1R, IGF2, IGF2BP1, IGF2BP3, IGF2R, IGFBP1, IGFBP2, IGFBP3, IGFBP5, IGFBP7, IGHV1-12, IHH, IKBKB, IKBKE, IKBKG, IKZF1, IL10, IL11, IL11RA, IL13,
IL15, IL17A, IL17C, IL17D, IL17F, IL17RA, IL17RB, IL17RD, IL18, IL18R1, IL1A, IL1B, IL1R1, IL1RN, IL2, IL22, IL23A, IL23R, IL24, IL25, IL2RA, IL3, IL32, IL33, IL34,
IL4R, IL5, IL6, IL6R, IL6ST, IL7, IL9, ILF2, ILK, IMP3, ING1, ING2, ING4, ING5, INHA, INHBE, INPP4B, INPP5D, INS, INSIG2, INSL3, INSM1, INSR, INTS2, INTS3,
INTS6, IP6K1, IP6K2, IPMK, IPO13, IPO7, IQCB1, IQGAP1, IQGAP2, IQGAP3, IREB2, IRF1, IRF2, IRF2BP2, IRF3, IRF4, IRF5, IRF6, IRF7, IRF8, IRS1, IRS2, IRX1, ISCU, ISG15,
ISG20, ISL1, IST1, ITCH, ITGA6, ITGAM, ITGAV, ITGB1, ITGB3, ITGB6, ITIH1, ITK, ITLN1, ITPRID2, ITSN1, JADE1, JADRR, JAG1, JAG2, JAK2, JAK3, JAZF1, JCAD, JMJD1C, JMJD6,
JTB, JUN, JUNB, JUND, KANK2, KAT2B, KAT5, KAT8, KATNAL2, KCMF1, KCNA3, KCNA5, KCNE2, KCNH1, KCNH2, KCNH4, KCNH8, KCNMA1, KCNQ1OT1, KCNRG, KCTD11, KCTD12, KDM1A, KDM2A, KDM2B,
KDM3A, KDM4A, KDM4B, KDM5A, KDM5B, KDM5C, KDM6A, KDR, KEAP1, KHDRBS1, KHSRP, KIF14, KIF18A, KIF18B, KIF20A, KIF20B, KIF26B, KIF2A, KIF2C, KIF3A, KIF4A, KIF5B, KIN, KISS1R, KIT,
KITLG, KL, KLF10, KLF11, KLF14, KLF15, KLF17, KLF2, KLF4, KLF5, KLF6, KLF8, KLF9, KLK1, KLK10, KLK12, KLK14, KLK3, KLK4, KLK5, KLK7, KLK8, KLKP1, KLLN, KLRC4-KLRK1,
KLRK1, KMT2A, KMT2B, KMT2C, KMT2D, KMT5A, KPNA2, KRAS, KRIT1, KRT1, KRT10, KRT14, KRT17, KRT19, KRT20, KRT5, KRT7, KRT76, KRT8, KSR1, L1CAM, LAMB3, LAMC2, LAMTOR3, LAPTM4B,
LARP1, LARP7, LARS1, LASP1, LATS1, LATS2, LBX1, LCN2, LCP1, LDB1, LDHA, LDHC, LDLR, LDLRAD4, LEF1, LEP, LEPQTL1, LEPR, LETM1, LETMD1, LGALS1, LGALS3, LGALS4, LGALS9, LGI4,
LGMN, LGR5, LGR6, LHCGR, LHX1, LHX2, LIAT1, LIF, LIFR, LIG4, LILRB1, LIMD1, LIMK2, LIMS1, LIN28A, LIN28B, LIN7A, LINC-ROR, LINC00312, LINC00328, LINC00629, LINC01133, LINC01194, LINC02210-CRHR1, LIPB,
LITAF, LLGL2, LMAN1, LMBRD1, LMNA, LMO1, LMO2, LMO3, LMO4, LMX1A, LMX1B, LOC102723407, LOC102724197, LOC102724560, LONP1, LOX, LPA, LPAR1, LPAR2, LPAR3, LPAR6, LPXN, LRATD2, LRG1, LRIG1,
LRIG2, LRIT1, LRP1, LRP1B, LRP5, LRP6, LRPPRC, LRRC26, LRRC28, LRRC3B, LRRC4, LRRC42, LRRFIP1, LSR, LTA, LTBP1, LTBP2, LTBR, LTO1, LUM, LVRN, LXN, LY9, LYL1, LYPD5,
LZTFL1, LZTS2, MACC1, MACROH2A1, MACROH2A2, MAD1L1, MAD2L1, MAD2L2, MADCAM1, MAF, MAF1, MAGEA1, MAGEC2, MAGED1, MAGED4, MAGED4B, MAGI2, MAGT1, MAL, MALAT1, MALT1, MAML1, MAML2, MAML3, MAN1B1,
MAOA, MAP1S, MAP2K1, MAP2K2, MAP2K3, MAP2K4, MAP2K5, MAP2K6, MAP2K7, MAP3K10, MAP3K11, MAP3K12, MAP3K13, MAP3K14, MAP3K2, MAP3K20, MAP3K21, MAP3K3, MAP3K5, MAP3K6, MAP3K8, MAP4K3, MAP4K4, MAP6, MAPK1,
MAPK12, MAPK14, MAPK3, MAPK7, MAPK8, MAPK9, MAPKAP1, MAPKAPK2, MAPKAPK5, MAPRE1, MAPRE2, MARCKS, MARCKSL1, MARK1, MARK3, MARK4, MAT1A, MAT2A, MATK, MAX, MB, MBD1, MBD2, MBD3, MBD4,
MBL2, MBNL1, MBTPS1, MC1R, MC2R, MCAM, MCAT, MCC, MCL1, MCM2, MCM4, MCM7, MCRS1, MCTS1, MDC1, MDH1, MDH2, MDK, MDM2, MDM4, ME1, MECOM, MECP2, MED1, MED12,
MED15, MED19, MED23, MEF2A, MEF2B, MEF2D, MEFV, MEG3, MEIS1, MEIS2, MELK, MELTF, MEN1, MET, METAP1D, METAP2, METTL13, MFHAS1, MGLL, MGMT, MGST1, MIA3, MIB1, MID1, MIF,
MIF4GD, MIIP, MINPP1, MIP, MIR100, MIR106A, MIR106B, MIR107, MIR10B, MIR1204, MIR1206, MIR122, MIR1234, MIR1246, MIR125A, MIR126, MIR1271, MIR129-2, MIR1291, MIR1303, MIR1307, MIR130A, MIR130B, MIR132, MIR133B,
MIR134, MIR135B, MIR137, MIR139, MIR140, MIR141, MIR142, MIR143, MIR144, MIR145, MIR146A, MIR146B, MIR148A, MIR148B, MIR149, MIR150, MIR152, MIR155, MIR15A, MIR15B, MIR17, MIR17HG, MIR181A1, MIR181A2, MIR181C,
MIR182, MIR1827, MIR183, MIR184, MIR185, MIR186, MIR188, MIR190A, MIR190B, MIR191, MIR192, MIR193A, MIR195, MIR196A2, MIR197, MIR198, MIR199A1, MIR199A2, MIR19A, MIR19B1, MIR200A, MIR200B, MIR200C, MIR202, MIR203A
